M2 macrophage, Liver, Liver Cancer
Homo sapiens, CellMarker 2.0

Cell Ontology: CL:0000890
Papers: Classification of primary liver cancer with immunosuppression mechanisms and correlation with genomic alterations. EBioMedicine 2020 (PMID 32113157)
Tissue: Liver
Condition: Liver Cancer

Marker genes (2):
- CD163 (CD163 molecule): experiment (PMID 32113157)
- MRC1 (mannose receptor C-type 1): experiment (PMID 32113157)
